# negative regulation of mitochondrial RNA catabolic process

Organism: Macaca mulatta
Source: Gene Ontology annotations
Aspect: biological process
Evidence codes: IEA electronic annotation

Any process that stops, prevents, or reduces the frequency, rate or extent of the chemical reactions and pathways involving catabolism in the mitochondrion of RNA transcribed from the mitochondrial genome.

Genes annotated directly (1):
- LRPPRC (leucine rich pentatricopeptide repeat containing): involved in, IEA

Further genes annotated to more specific terms (1):
- SLIRP (SRA stem-loop interacting RNA binding protein)

Identifier: GO:0000961
Parent terms: is a regulation of mitochondrial RNA catabolic process; is a negative regulation of RNA catabolic process
Regulates: negatively regulates mitochondrial RNA catabolic process
Child terms with annotated genes: negative regulation of mitochondrial mRNA catabolic process (2)
